Interleukin-18 (IL18)
Therapeutic Target Database, clinical trial target

Gene: IL18
Synonyms: Interleukin-1 gamma; Interferon-gamma inducing factor; Interferon gamma-inducing factor; Iboctadekin; IL1F4; IL-18; IL-1 gamma; IGIF; IFN-gamma-inducing factor
Class: Cytokine: interleukin
Function: Upon binding to IL18R1 and IL18RAP, forms a signaling ternary complex which activates NF-kappa-B, triggering synthesis of inflammatory mediators. Synergizes with IL12/interleukin-12 to induce IFNG synthesis from T-helper 1 (Th1) cells and natural killer (NK) cells. A proinflammatory cytokine primarily involved in polarized T-helper 1 (Th1) cell and natural killer (NK) cell immune responses.

Drugs by highest clinical status
Phase 3: Tadekinig alfa
Phase 2: GSK-1070806
Phase 1: MEDI-2338 (modulator); Iboctadekin (modulator); Iboctadekin + Doxil (modulator); Iboctadekin + rituximab (modulator)
Discontinued in Phase 1: IL-18BP (binder)
